# microglial cell activation

Organism: Homo sapiens
Source: miEAA, miRPathDB GO Biological process mature

microRNAs (4):
- hsa-miR-146a-5p
- hsa-miR-203a-3p
- hsa-miR-223-3p
- hsa-miR-490-5p
